microRNA set: TXNRD2
Species: Homo sapiens
Database: miEAA, NPInter mature

microRNAs (7):
- hsa-miR-647
- hsa-miR-106b-3p
- hsa-miR-338-3p
- hsa-miR-652-3p
- hsa-miR-874-3p
- hsa-miR-1205
- hsa-miR-3176
